Organism: Homo sapiens
Source: Harmonizome dataset GO Biological Process Annotations 2025
Set type: biological process
Association: gene-biological process associations from curated gene annotations
Measurement: association by literature curation

Genes (30):
- BBS4 (Bardet-Biedl syndrome 4)
- BCL10 (BCL10 immune signaling adaptor)
- CELSR1 (cadherin EGF LAG seven-pass G-type receptor 1)
- COBL (cordon-bleu WH2 repeat protein)
- DEAF1 (DEAF1 transcription factor)
- DLC1 (DLC1 Rho GTPase activating protein)
- DVL2 (dishevelled segment polarity protein 2)
- FOLR2 (folate receptor beta)
- FUZ (fuzzy planar cell polarity protein)
- GRHL2 (grainyhead like transcription factor 2)
- GRHL3 (grainyhead like transcription factor 3)
- IFT122 (intraflagellar transport 122)
- LMO4 (LIM domain only 4)
- LRP2 (LDL receptor related protein 2)
- MTHFD1 (methylenetetrahydrofolate dehydrogenase, cyclohydrolase and formyltetrahydrofolate synthetase 1)
- MTHFD1L (methylenetetrahydrofolate dehydrogenase (NADP+ dependent) 1 like)
- MTHFR (methylenetetrahydrofolate reductase)
- PAX2 (paired box 2)
- PHACTR4 (phosphatase and actin regulator 4)
- PLXNB2 (plexin B2)
- PRICKLE1 (prickle planar cell polarity protein 1)
- SCRIB (scribble planar cell polarity protein)
- SEMA4C (semaphorin 4C)
- SKI (SKI proto-oncogene)
- STIL (STIL centriolar assembly protein)
- TGFB1 (transforming growth factor beta 1)
- TGFB2 (transforming growth factor beta 2)
- TSC2 (TSC complex subunit 2)
- VANGL2 (VANGL planar cell polarity protein 2)
- VASP (vasodilator stimulated phosphoprotein)

Gene set: tube closure
Creation of the central hole of a tube in an anatomical structure by sealing the edges of an epithelial fold. (Gene Ontology, GO_0060606)
Link: http://amigo.geneontology.org/amigo/term/GO:0060606
